Gene list: tbc1d1
Organism: Homo sapiens
Source: Harmonizome dataset GeneRIF Biological Term Annotations
Set type: biological term
Association: gene-biological term associations from literature-supported statements describing functions of genes
Measurement: association by literature curation
TBC1 (tre-2/USP6, BUB2, cdc16) domain family, member 1. TBC1D1 is the founding member of a family of proteins sharing a 180- to 200-amino acid TBC domain presumed to have a role in regulating cell growth and differentiation. These proteins share significant homology with TRE2 (USP6; MIM 604334), yeast Bub2, and CDC16 (MIM 603461) (White et al., 2000 [PubMed 10965142]).[supplied by OMIM, Mar 2008] (NCBI Entrez Gene Database, 23216)

Genes (3):
SLC2A4, TBC1D4, TBC1D1
